# tetranucleate vegetative cell

Organism: Schizosaccharomyces pombe
Source: PomBase single-locus phenotype annotations

A physical cellular phenotype observed in the vegetative growth phase of the life cycle in which a cell contains four nuclei.

Genes whose perturbation gives this phenotype (2):
- spg1 (GTPase Spg1): spg1-T24N (amino_acid_mutation, Not assayed or wild type, microscopy) PMID:9203579
- myp2 (Myo3-like myosin II heavy chain myp2): myp2delta (deletion, cell growth assay) PMID:11942609

Identifier: FYPO:0004043
Synonyms: tetranucleate cells during vegetative growth; tetranucleate during vegetative growth
Parent terms: is a multinucleate vegetative cell
